Organism: Mus musculus
Source: miEAA, miRWalk GO mature

microRNAs (6):
- mmu-miR-106b-5p
- mmu-miR-149-5p
- mmu-miR-184-3p
- mmu-miR-30e-5p
- mmu-miR-20a-5p
- mmu-miR-17-5p

microRNA set: GO0060429 epithelium development
